psmb9
Homo sapiens, Harmonizome dataset GeneRIF Biological Term Annotations

proteasome (prosome, macropain) subunit, beta type, 9. The proteasome is a multicatalytic proteinase complex with a highly ordered ring-shaped 20S core structure. The core structure is composed of 4 rings of 28 non-identical subunits; 2 rings are composed of 7 alpha subunits and 2 rings are composed of 7 beta subunits. Proteasomes are distributed throughout eukaryotic cells at a high concentration and cleave peptides in an ATP/ubiquitin-dependent process in a non-lysosomal pathway. An essential function of a modified proteasome, the immunoproteasome, is the processing of class I MHC peptides. This gene encodes a member of the proteasome B-type family, also known as the T1B family, that is a 20S core beta subunit. This gene is located in the class II region of the MHC (major histocompatibility complex). Expression of this gene is induced by gamma interferon and this gene product replaces catalytic subunit 1 (proteasome beta 6 subunit) in the immunoproteasome. Proteolytic processing is required to generate a mature subunit. [provided by RefSeq, Mar 2010] (NCBI Entrez Gene Database, 5698)

Set type: biological term
Association: gene-biological term associations from literature-supported statements describing functions of genes
Measurement: association by literature curation

Genes (5):
PSMB9 PSMB6 PSMB10 PSMB5 PSMB8
